DNA replication initiation (GO:0006270)
Mus musculus, miEAA, GO Annotations indirect mature

microRNAs (42):
mmu-miR-101c, mmu-miR-10a-5p, mmu-miR-10b-5p, mmu-miR-1195, mmu-miR-1199-5p, mmu-miR-126a-5p, mmu-miR-133a-3p, mmu-miR-16-5p, mmu-miR-17-5p, mmu-miR-186-5p, mmu-miR-195a-5p, mmu-miR-1a-3p, mmu-miR-201-5p, mmu-miR-206-3p, mmu-miR-24-3p, mmu-miR-290a-5p, mmu-miR-292a-5p, mmu-miR-298-5p, mmu-miR-301b-3p, mmu-miR-3065-5p, mmu-miR-3082-5p, mmu-miR-3089-5p, mmu-miR-30a-5p, mmu-miR-30c-5p, mmu-miR-30e-5p,
mmu-miR-339-5p, mmu-miR-3473d, mmu-miR-362-5p, mmu-miR-493-3p, mmu-miR-497a-5p, mmu-miR-5135, mmu-miR-546, mmu-miR-6344, mmu-miR-674-5p, mmu-miR-6951-3p, mmu-miR-706, mmu-miR-709, mmu-miR-7116-3p, mmu-miR-804, mmu-miR-876-5p, mmu-miR-881-3p, mmu-miR-883b-5p
